Esophagus (part 3 of 6)
Homo sapiens, Enrichr library Jensen TISSUES

Set type: genes or proteins expressed in a tissue or cell type
Resource: http://tissues.jensenlab.org/

Genes, continued:
NSF, VWA3A, BAHCC1, SLFN5, PSPH, OTUD6A, RPL27, ARL14EP, COL24A1, PALD1, PPCDC, ELAPOR2, ZDHHC11B, HCFC1, ANK3, LCN12, TOM1L1, ABHD14B, SHOX2, IFT172, PIGH, WDR48, IL18RAP, CELF3, ORMDL3,
MTPN, LTBP1, DKK1, LMOD2, SCCPDH, SMG7, GLYATL3, HIP1R, RBMS3, POF1B, RWDD1, DNAAF1, METTL21C, SLC25A27, HDDC3, TMEM258, SRSF3, CKMT1A, RGS5, TAF5, IL4R, URM1, SMG8, PPP2R3A, TRIP12,
PTP4A2, EYA3, IFNG, NOG, ERG28, ACTR1A, ALKBH5, ZNF367, ADCY7, PRAF2, NFKBID, LYAR, RAB6C, NPR2, RPS6KB1, SLC6A13, SCPEP1, NOL7, NDUFV3, STAR, TMED10, ANO9, GGCX, THAP11, BTLA,
ADCY1, KCNQ1, DPYSL2, DYNC2I1, FYB1, GPBP1, TUFM, SLC71A2, CDK2AP1, SUPT6H, MTFR1L, IGSF9B, BPIFB1, SIRPB1, TK2, FAM9A, SH3PXD2A, CFDP1, KDM7A, ALLC, ANKRD13C-DT, LAIR1, GON4L, SLC45A3, MRPL17,
MAP4K3, HSF4, TMEM202, FBXO10, AGFG2, CCT4, RIPOR1, ANKRD22, TEX264, GTSE1, SIRT2, OTULIN, HINT2, CCDC107, CLIP2, SF3A2, EIF3E, SUN2, PRR15L, NFYB, NAV3, SRP54, SNRNP25, CSMD3, ZNF462,
ANKRD7, ESPNL, CUL4B, H2BC15, PEX1, ZNF343, VMA22, CLIC3, CETN1, DUS2, TAB1, GINM1, BCL6, TMEM259, WNK4, POLR2E, ZNF549, RPSA, TSR3, GPAT4, WRN, USP48, BMP1, RNF169, RNF166,
NRG1, CDKL5, SPAST, SLC26A5, OR51T1, ACTRT3, NTHL1, CCSER1, RALGPS2, TMEM164, MAFK, DEFB119, ANKRD16, TROAP, ZNF696, WHAMM, PFKFB3, SEH1L, AGPAT5, MEOX2, TMEM39A, IL27, PGD, B3GNT6, PIGT,
PGP, SORBS2, SNAPIN, FBN2, BCAR1, RTCB, BCKDHA, MSR1, MICALL1, C1QTNF1, MIS18A, GALNT1, AHSG, TSEN34, EPHA4, PROSER1, S1PR3, PYGO1, SIKE1, MKRN2, BHLHE22, RAB10, PITPNM2, RNF2, FEM1A,
RASA2, THBS1, MAGEH1, OR51M1, NTPCR, EFNA5, POGK, CEBPG, PLEKHG4, TGS1, MOV10, UBE2L6, GDPD3, CASKIN2, OR51J1, BAIAP2L2, LCN8, ACSS2, C12orf76, NFKBIB, ARID3A, BNC2, NCOR2, TMC7, GOLGA6L6,
TRAF3IP3, LRCH1, RBCK1, NCBP2, CES2, THG1L, GMPPA, C1orf220, CHMP6, H1-4, CFAP57, DCBLD1, COL8A2, NRG4, APOL2, ZNF521, SEM1, USP17L10, DMBX1, MAPK8IP1, PHF6, ZYG11B, TLR3, MAP3K12, PI15,
USP16, CHAC1, KIF21A, ARL4D, ZC3H7B, KPNA1, NHLH1, MRPL36, CASP1, ATAD3B, IGSF21, TBC1D21, CCDC34, ST3GAL2, TUBB4B, PTPN11, DVL3, PTGR2, TSPAN17, MROH6, DTD2, DHX30, LMAN1L, WDR83, SIRAL1,
HLF, APOC2, CYP2E1, HOXB4, H3C13, SLC32A1, PRR7, NIPAL2, MAN1A2, SWI5, FYN, RAB38, ARHGAP15, TCP11L2, PLOD3, SAXO5, RHOC, ANKFY1, SERPINB8, ZIM3, MTIF2, SLC25A33, RBL2, C2orf42, PQBP1,
MRS2, POLR1D, CMC1, ZDHHC11, VAMP7, RREB1, CMTM7, MRPS25, YWHAG, TPM4, LPAR3, STEAP3, SLCO2B1, USH1C, CPNE8, USPL1, LBX1, GAB2, HRAS, NDN, HIPK2, CD244, PDHA1, ODAD2, TESPA1,
TMEM212, LEO1, DHX34, ADAMTSL5, FAM170B, CCKBR, ZBTB7C, RNF215, RAB43, DLGAP1, H3C12, ZNF569, KIAA1328, OR56B1, ZNF136, NUDT10, L3MBTL4, GPR15LG, GIGYF1, C4BPA, EPB41L2, KLF11, PPP3R1, H2BC4, TUBGCP4,
SLC35E2A, TLN1, ITM2C, SLC1A5, NR4A2, KDM4D, Q9P1G6, EP400, EFCAB11, H2AC13, CASQ1, SEC13, CCDC144NL, LRRC75B, CAV1, MAPK8IP3, SIM2, OASL, TBC1D2, PRRT1, C21orf58, RIOX2, ANGEL1, ZNF658, LGALS8,
PFKFB2, TNFRSF11A, RSPH3, ELAC1, UBL4B, ZNF287, BCL2A1, UBR3, UBL7, UNC5B, EXD3, PTEN, PPIC, USF1, RPS18, EIF1AY, CNNM2, BCKDHB, GAPDHS, NKX3-2, GATA2, KRABD4, GOSR1, Q8NAS8, ACADSB,
CACNA1G, ADGRA2, PRMT8, YTHDF2, TNN, MORC4, AKR1D1, CNP, TFAP2C, RNF152, THY1, FAM21D, WFDC1, DLL3, GLDN, PROS1, MORF4L2, FTSJ3, ZNF467, BRCA2, PEBP1, ERCC1, INPP5B, AKR1C1, MEIS1,
MSI1, ADAMTSL2, H3-3A, SCAF4, DPY19L3, HIGD1C, YAF2, LRFN2, NEDD4, ZSWIM4, ZNF536, INTS6L, ZNF333, FGFR2, GOT2, POM121L7P, ARHGAP12, C1QTNF3, SUV39H2, HEY2, SELENOS, SECISBP2L, PHF5A, A8MUH5, ZNF436,
NLRP9, RBM6, PRSS54, CYP2S1, SNAI2, PPP1R8, MAGEE2, DGAT1, FAH, FAS, TMPRSS11B, ATP8A1, PCSK5, TDRD7, HYCC2, POTEI, HNF1A, FBN1, DCAF13, MLH1, CAMTA1, ZFYVE26, DAD1, MCM6, ACTBL2,
IKZF2, SPRY2, KIF1B, RAB28, TARS2, ANKRD24, KM-PA-2, SPACDR, CPOX, MEPE, HSPA1A, TRMT10C, H4C7, PARP10, MARVELD2, LMBRD2, POP4, PAPLN, BGN, ALG8, GDF10, SRSF6, SPMIP3, EVI2A, SULT1A2,
SMIM10, CNKSR1, EIF2AK1, MICU3, SELENOW, TNFSF18, LINC02694, SDR42E1, PDHA2, ITGA1, CDKN2AIP, CHRD, SLC18B1, GNL3, CCL23, PPP1R14B, MAGOH, LMO4, GDE1, SPARC, HERC1, TRPA1, NRIP2, MIB2, ST8SIA3,
CCDC38, MRFAP1, JADE1, COX7B, ST3GAL3, ANKRD2, IL33, MSANTD3-TMEFF1, RMI2, LUC7L, CDRT4, KIF5C, RPS6, NUP153, B3GNT9, RAB30, OXNAD1, METTL22, H1-1, ZC3H12A, HINFP, DOK3, NTSR2, C3orf38, ST13,
PLK4, MT2A, FAT2, LTN1, NSMCE3, DDX59, ALKBH8, SAMD8, TMEM38A, ANKRD30A, BEX3, C2orf80, ATAD1, SRPRB, DAGLA, ZBTB40, OR6B1, SLC22A17, DNAJA4, RGL3, SLC35F5, SEC24B, MCC, C18ORF21, ATP4B,
BLACE, ULK2, PLD6, FBXO25, FBXL3, TAF15, ACP5, SLC19A2, PAX8, DCAF4, FTSJ1, SMURF2, CCM2, LENG1, LY86, USP1, WASH4P, ARSA, LOXL1, ALDH9A1, RNFT1, ARID5A, BPIFB6, HDAC5, SPTSSB,
ZNF347, GSTT2, C1QTNF2, ABCB4, BABAM2, NLGN2, SAT2, TEKT4, CCT8, MPG, TRIP10, RNASE6, ABHD13, MARK2, CDC42EP1, MARCHF5, DSPP, SRBD1, SFXN4, AK8, EIF6, GPER1, RBP5, TMUB1, ARPC5L,
GALNT2, ENG, DIRAS2, LRMDA, EIF3L, PLAGL2, UCHL1, SEPHS1, COL14A1, SIN3A, BRINP3, ZMYND8, DTX3L, NUP62, PIP4P1, TYRO3, RBM8A, VPS9D1, PSMD10, GRM3, AMER3, NEURL2, ARHGAP25, DIO2, GNGT2,
RRAS2, CXXC5, CRMP1, SCARF1, SEPHS2, PRELID1, CXorf65, SLC35A3, COL6A5, KRT79, CCDC141, TIMM10B, FGFR1, PRDX4, ATF3, KCTD6, TPMT, DLEU1, CDK5RAP1, UMODL1, HLA-DQA2, GBA1, STRAP, TEX28, URGCP,
METTL9, SLC2A4RG, TRIB3, MRGPRF, CR1, GLCCI1, ATN1, CTDSP2, KIF25, EHHADH, SDR16C5, NISCH, ZNF37A, RASA4B, ALB, ZNF80, SCLT1, ZNF12, ASXL3, CLINT1, S100A7, DUSP26, TNIP3, UPK3BL2, MPP2,
DHX8, ANKRD35, POT1, CD14, MMP3, UBE2W, PRDM15, NHSL1, ZNF160, SLC25A28, SORT1, FAM13B, MAP3K2, RER1, LIFR, LBR, OTOP3, JCAD, TVP23A, RPAP1, F2Z313, APLNR, ARG2, AARS1, FMC1,
CHIC2, MYEOV, SSTR2, ARHGAP28, HP1BP3, ZNF787, C9orf40, TBC1D14, FGD6, ABCF2, TIMM50, CENPW, GNPDA1, GPIHBP1, CATSPER2, TPST1, TMPRSS12, UNC13D, HDAC9, ELOVL1, ZNF740, ITSN1, ZFR, SERPINB6, PAG1,
CDC40, LITAF, FAM153CP, TEX2, ADAMTS2, CARS1, HK1, ERO1A, SPATA6, SEMA3C, KLHL14, ROGDI, SLC40A1, NACA, ANKRD17, A2M, DCLRE1B, SMG6, ZNF804A, XPOT, GIMAP6, PSMB4, NT5C2, TTC19, RPS24,
TMEM39B, NOP9, KCTD16, ASPHD1, C17orf75, SEC61G, REXO4, KRT40, DIPK2A, RPS3, UQCR10, CAPRIN1, ARL6IP1, PTS, PPP2R2D, RFTN1, NAAA, HIPK1, TRIM14, SERPINF2, DHX37, OSGEPL1, PSME4, SAMD7, KLK11,
KLRK1, SOX9, SULT1C4, ANKS4B, ABCC11, RCOR1, AJUBA, GABPB2, TICAM1, ZNF444, HMGB2, NUDT4, CCL20, ASMTL, HPCA, MS4A8, SLC25A51, PXK, ESPN, MIER3, ANK2, OSBPL11, TYSND1, ZNF565, PCMT1,
ICOSLG, FCHSD1, MGAT3, LTA4H, NTMT1, DPP10, POMGNT1, FKBP5, NOSTRIN, B1B108, CTDSPL, JUND, STAT1, FBXL9P, NDUFB4, SRSF4, SEMA3G, CLTC, EXTL1, LRATD1, SPATA31F1, MOB3A, ARFGAP2, MYO1A, FAR1,
NKX6-1, ARMC6, TRMT1, RIPK4, E7EN36, LANCL3, TSPAN16, TXNDC8, SEPTIN10, GATD3, SNN, ZNF692, CLEC3B, C1orf226, FBXL16, TRAPPC5, OLFML2A, ZNHIT3, AEN, NQO2, MSTO1, VPS26C, SOCS2, ZNF583, TNNC2,
BSG, TRPV6, GTSF1L, DMRTC2, ALDH4A1, NEFM, SNX32, MCF2, STK26, TMEM54, KATNAL2, CISH, RASGRF2, ZNF596, DNAJC3, ZNF337, ZNF648, ENPP4, AIFM1, DRC4, CXCL2, SZRD1, RPL35A, RUVBL1, FCHO1,
ACTR8, OLR1, VENTX, BEAN1, ZNF454, SPMIP9, OVOL2, CCSER2, APBA2, CELSR2, XRCC3, GATAD2B, USP50, GUCY1A2, BBX, IL36G, VPS33A, FGF13, BTN3A3, NUDT6, PAK1, IFNB1, P2RX4, PODN, IL36RN,
TMEM196, CCDC190, STARD10, NECTIN3, PPA1, HLA-C, PDGFRB, MAK16, TFAM, POLB, PKHD1L1, QPCT, NUDT12, SMC6, PYROXD1, DBP, CXCL14, ALPK1, FAM89A, PRAME, GCN1, SEMA4C, NAB2, EGFL7, IL16,
CSNK1G3, AKR1A1, SLC4A1, PCTP, AKR1B1, CCDC134, SUMO1, FBXO4, ZNF488, USP17L21, STIM1, KRT18, NWD2, A4D1Z2, TMEM44, NAGLU, CMIP, RAP1GDS1, AGPAT4, AGRN, DLG3, CD68, NUP35, PLEKHD1, FRAS1,
PHIP, ZNF106, PLPP7, TEX10, KLHL2, RPGRIP1L, GJB2, ACP7, HPCAL4, BATF, NWD1, IL22RA1, CDIN1, EOGT, ZFP36L1, EPN1, SAMHD1, CNPPD1, ANKRD34C, PIAS1, FIRRM, SOCS6, ELSPBP1, TKFC, CRISP3,
CFAP263, C2orf15, PALM, MRPL44, SEMA3E, MYO18B, CASC3, ZDHHC1, METTL14, ZNF615, ZCCHC9, APOBEC3C, DDAH1, DAP, PYROXD2, COPZ2, HMGN3, EDEM2, AZI2, ICAM5, TOM1L2, SHBG, PDGFRA, RAB3A, ETFBKMT,
GOLGA5, OR2W3, ANKRD28, ADCY4, EPB41, NLGN4Y, KCNJ16, EXOC3L4, MESD, NGB, TMEM121, PPDPFL, SNX19, SEC62, TOX2, CLN6, WNK1, ANKRD50, TBC1D3H, PLPP5, SPRED1, TOPAZ1, TMIGD1, PGAP3, PIGZ,
HS3ST1, IL1RN, OSBPL9, MMS22L, SPG21, DDX49, MED16, CHMP4B, HSD17B2, NBR1, NSUN4, SBSPON, BTG2, ELF3, SSBP3, RFX1, SIPA1L2, SENP7, MIR1-1HG, NPPC, CCDC28A, CLN3, KPNA7, TESK2, GUCY1B1,
DPY30, SAMD9L, TTYH1, H1-7, MUC16, CPN1, PARVG, TCEAL2, N4BP2, OR1M1, TRAPPC9, HUNK, MRPL1, PRSS57, FADS3, NCF2, SLC38A5, HSDL1, MAD2L2, PGA3, EED, DPH1, SAR1A, SYMPK, FBXW4,
SS18, COPG2, PTGS1, TMEM171, UTS2B, CBR1, CDC42EP4, FES, CRIM1, ABCA7, C9orf163, ULBP3, ARSF, CNBD2, APEX2, GALE, BEND7, ATP6V0D1, APOH, KRT19, EIF4EBP1, CLPP, KRT33A, HCLS1, PTPN14,
ZNF233, ORAI1, TEX35, ALPG, PAK4, CD69, CCL14, UBA5, MORF4L1, TRMT13, HPS5, DARS2, UPP1, COL6A2, MSANTD2, POLR2G, GRK3, BLOC1S6, RNF38, L3HYPDH, TCF25, TMEM38B, TRPV2, SUPT20H, UNG,
FAT3, EGFL6, TRMT112, SHROOM2, KLHL23, SP9, WDR13, SLC25A3, IRAG1, TRMT1L, OR5V1, NUPR1, CDK7, GNPNAT1, TMEM200A, RALGAPB, UCK1, CRBN, TCHP, INO80C, COQ7, MCRIP1, TULP4, RNF151, ZNF175,
NBEAL2, COL27A1, TGFBRAP1, PATJ, IMPA1, ADA2, SGTB, SCNN1G, HPGDS, BCL2L12, FXYD3, CTNNA2, FAM187B, PTGS2, CCNG2, TMPRSS11F, NFE2L2, ALDH3A1, BCAS3, THSD4, GRTP1, SOCS5, MTA1, MAN2A2, PLEKHG6,
UBTD1, KIF3C, YEATS4, REEP1, WNT10A, PSMB9, INHBB, SPTA1, NEK10, ERN1, NAPA, RAD21L1, CT45A5, KIF20A, ARL4C, FAM78A, LHX5, LOC100996378, ANKRD31, PRDM10, H3C1, ALDH1L1, QTRT1, COL4A3, CX3CR1,
PAIP1, DIP2A, KMT5B, NRCAM, CELSR3, TMED8, PTCD3, THAP6, CBX8, C10orf88, EARS2, GTF3C3, SLC25A42, SH2D7, DCDC1, TNIP2, ITPRID2, TLNRD1, GEMIN5, SMARCD2, KCNQ5, ZBTB45, OAZ2, CDK6, METRNL,
NOP56, USP13, SRF, PLEKHA4, ENDOD1, TARDBP, PHETA1, FEN1, ADAM8, KLHL28, GPX8, BTK, RRAS, GOLPH3, CDH20, CLDN7, HGH1, MTCL3, PAGR1, ZNF470, PHTF2, IFT70B, ZNF846, SRSF10, NFYA,
SFSWAP, XRRA1, CSTA, SCTR, RNF216, GNL2, KCNN2, STT3A, ZBED8L, LRRD1, FAM107B, CD93, LMAN2, CASS4, WDR82, ACTG1, CNTNAP3, ADGRL2, GBP3, SERPINB12, ZNF638, FAM221B, TRIM26, MYO9A, CD248,
ZFAND5, ZNF239, PXYLP1, GNA14, TIMM17B, ARF6, METRN, CDC23, NSFL1C, RNASEH1, KLK5, ADTRP, TMEM256, CYP1A1, COMMD1, PEAK1, AGTRAP, SYT15, HVCN1, CCDC157, ENHO, RCC2, PFN2, FKBP2, WDR53,
ATOH7, MORN4, KDELR2, CLEC14A, SLC2A6, MT-ND3, TAGLN2, H6PD, RIPK2, RP9, DOK4, UTP3, FUT8, GABRB2, MCAT, FRG1, HNRNPDL, LRPPRC, DHX29, IQCK, LRRC14B, ITGB6, CCDC92, CEACAM7, KLHL41,
ZNF780A, CFAP44, CNDP2, BNIP3L, ANKRD55, MYNN, SLC38A1, PDIA5, ATPAF1, RAE1, FASTKD3, SAMD1, RB1, HRK, WDR46, ACBD5, DEFA1B, PERM1, MDGA1, RPL28, STK32C, PLIN3, MDP1, UCN, GRAMD1A,
KIF27, EPB41L5, CD74, XAGE3, CPXM2, FCRLB, PRPF39, CHL1, MPDZ, LDB2, YIF1A, MAL, SREBF1, HIBADH, MOCS3, SPR, B4GALT2, BID, POLD4, CIAPIN1, SLC26A6, OR4C3, TCIM, RGN, CSF1,
NF1, THUMPD1, SBF2, CXCR3, CAVIN4, INO80D, DPY19L2, PSG3, MARCKS, INSYN2B, SYT2, ST3GAL6, MAP4K1, ANKRD11, SLC27A6, RSRP1, MYF6, DKK4, TESC, TXNDC17, RPS27, USP17L15, ZNF100, OPCML, BNIP2,
ALG12, LTO1, PCDH10, SF3B3, MYO5C, WDR83OS, SMU1, ELMOD1, PLA2G5, ZNF182, FAHD2A, RBM42, COX4I2, GNAZ, HSPE1, AP5Z1, ABTB3, PTDSS2, EPC2, EDC3, TNFAIP6, GSPT2, SPRYD7, RNF223, SPIDR,
CDH6, ZNF551, MNS1, CHD4, AFF1, SLC33A1, P2RY1, VPS13B, DRC9, KCNK6, RCC1, STOML2, PRDX6, LYNX1, PITRM1, FAM107A, GCOM1, MFF, CDK9, NUP50, NUDT18, ZNF714, TPRKB, SEZ6, C3orf18,
RAB5A, RPE, RETSAT, POU2AF1, USP19, UBFD1, SPRYD3, DMAC2, ZNF273, ZNF821, ZNF23, OSBP2, FUBP1, DACT2, CCDC51, PDE2A, C17orf67, SMUG1, RUBCNL, SEL1L, UBE4A, SFRP1, TBX4, STPG3, SLIT2,
MRPL13, SUSD2, SLC66A3, SLC22A2, RBBP8, CSTPP1, LRRN4CL, CHEK1, C10orf90, MSN, HNRNPF, PLAA, TDRD12, ZNF778, THAP1, DLG4, TRIM35, EIF2B1, MAPRE3, AHI1, GNG2, KATNBL1, PPIL2, TNFRSF11B, GAS1,
MAP3K9, RPL5, CSTF2T, CD27, ADGRG5, MCM10, VSNL1, RFX2, HACD2, GTF2IRD1, NOS3, TBC1D23, AKIRIN1, MRPL54, PGBD1, BRMS1L, TMEM234, CHSY1, PLXDC1, AURKA, PMCH, NHERF4, PLP1, WNT8B, EYA2,
LAMA4, FIBIN, APBA1, PLLP, LPP, DHTKD1, SACK1G, CEACAM3, SMARCA2, PRRC1, RABL3, PAN2, KIFC2, TRIP11, BBS1, ARHGEF25, ARHGEF35, UST, FCSK, TGFBI, PDE8B, CMPK1, FAM194C, MRPL21, NDUFAF7,
BSPH1, UBE2Q2, MMP14, MAPDA, EXOSC1, ZNF254, RAB26, GMFB, PYCR3, DNAJC5, EPAS1, AL354822, APOC3, STK17B, RPP25L, SLC35F6, TPK1, ZNF282, ACVR1B, NCAPH, RBP7, ANAPC10, ZFAND1, TEP1, EMILIN3,
NUDT9, MAGI1, GZMA, PPP1CA, NOVA1, WDR36, GSS, C11orf52, SLAIN1, ANGPTL2, CSDE1, FCGR3A, KIF13A, EIF3J, GALNT6, STAG2, MAFF, CIB2, PPP1R1B, FGFR1OP2, POC1B, CDADC1, EMID1, LZTFL1, CCN1,
CEP41, GRXCR1, PRELP, KIF13B, BIRC8, NMU, NCKAP1, GANC, F5H2M6, MDH1, ZSCAN20, LRTM1, LRRC70, CCDC88B, YT011, ALPK3, RDH14, LARP6, ERAP1, ISG20L2, CRKL, CENPL, LRRC74A, PSMD3, SEMA6A,
RAD51AP2, VPS4B, YG018, EIF4G2, UFM1, DYNLRB1, CENPO, KPTN, ANTXR1, INSIG1, EPHA7, CCNJL, DDX18, GPR87, ZNF391, RNF145, PLCG1, SCML2, KAT5, CEP295, LSM4, SLC26A2, GTF2E2, NOTCH3, LZIC,
CYGB, CHLSN, FZD1, CSGALNACT1, CCAR2, LAMB1, UBE2G1, ECHDC3, RTN1, MLF2, CCDC152, TBCB, MAGT1, UBE2K, KAT6B, HTRA2, ETV6, ABCB5, C19orf44, MAP2K5, CDC20, FBL, ZNRF1, CAP2, SLC16A5,
HSD17B12, UBALD1, ZNF777, TBC1D9B, OSCP1, ARSG, ILK, BCOR, POM121, ZNF570, TPPP3, PCYT1B, OGDH, TEX30, CIMIP2B, DMTF1, ZMAT2, NECAB2, PAX3, EPG5, E2F5, ADRB2, LHX1, CPSF4L, ZNF668,
ZNF114, RASGRP2, GNA12, CAPN13, HNRNPD, HCRT, ADGRE1, ZBTB24, PYCARD, RASAL3, LY6D, WDR27, CD207, PJVK, MYEF2, LRRC7, NRM, PLCXD1, GARIN2, RTN4RL2, EXO1, SPAG6, CAPS, CDKN2C, SLC39A13,
IGHV3OR16-10, HIF3A, CRYZL1, ZNF496, MACROH2A2, CACHD1, RBM41, RNF128, METAP2, SCAP, PTBP1, JPH1, KLHDC2, H2AP, SLC25A13, MYBL2, ME2, EML5, PRPF40B, DMGDH, ACAA2, XPR1, SETD4, NUTF2, TRIM65,
C1orf141, SAA2, KIAA0753, P3H1, ITM2A, KRTAP2-3, EXOSC8, TLX3, NFIX, CNKSR2, MINDY3, WFIKKN2, LZTR1, MRPS30, TMEM79, MYG1, ADAMTS17, KCNQ3, RPS19BP1, ANKRD13B, HSPG2, RBM12B, LRRC14, OAZ3, CNKSR3,
NDST2, LILRA4, RAB2A, AC026703, SAV1, SEPTIN5, MLXIP, GALK2, KIF2B, TRMT11, SCN9A, PPIG, ARMCX2, SERPINH1, DERL3, MX2, SYT8, ZNF2, PIGL, GPR65, ABHD2, LPXN, DPM1, LRIG1, RHEB,
ERCC6L, RAVER2, ANXA2, RHBDL2, APLP1, ACP1, TBCEL, MPRIP, IL6R, OIP5, CRYBG3, SMAP2, PKMYT1, PRKAG1, ATP6V0E1, CCDC85B, CFAP68, CIRBP, ZNF623, KCNK3, ABCB1, PGBD3, COX16, SCP2, FERRY3,
JAKMIP2, CA14, HBE1, IP6K1, TIMM29, SLC29A2, ITIH2, HNRNPK, MAPK11, ZNF799, FPGS, UPF3A, JAML, QPCTL, WAS, ADH7, SNTB2, HSFX2, CYP4Z1, DIP2C-AS1, SCGB2A2, MIER2, COL21A1, ADCY6, SLC47A1,
SLC4A8, RGS19, CPSF6, FNDC3A, ZBTB42, MIPOL1, MAF, C9JYP6, AMY1C, SMAD4, RAC2, FXYD5, ISCA1, CD59, GOLGA8R, ZNF579, RGS7BP, GSTM1, ZFHX2, RBBP7, STXBP2, DUOXA1, C1orf122, ZNF429, NR1H3,
HROB, CACNG5, EIF4E, TIMM23B, SURF2, UCP2, LIPC, SRRM5, MRPL27, VWC2, TYW1, B1AKH7, TNIP1, RILPL2, ST6GALNAC2, DISP3, CASP10, MTRR, TMEM35B, NPHP4, GARIN5B, CIMAP3, IL2RG, RAB27B, LIX1L,
TCEAL8, TGM3, RAB4BP, HK3, GABRA6, DGAT2, KRT39, C12orf60, CCT5, SLC38A7, RAB23, STRN, PSEN1, RABL6, ZNF620, EFNB1, NIT1, SLC52A3, ASCC2, DUSP18, CEP290, SLC5A12, SMARCD1, COLEC12, FAM185A,
EBI3, ZCCHC8, BACE2, ACTL6A, ACTR3, FANCL, CTH, NAGK, EBF1, CLTCL1, LDLRAD4, PPP1R16A, ZNF674, SV2B, MAPK12, FAHD2B, ROCK2, ADORA2A, MAPKAPK2, PTPN21, SENP8, SPRR2E, KCNJ8, PFN1, H2BC9,
BANF1, SHB, SNIP1, SULT1A4, CCT6B, FAHD1, STX19, DLGAP5, FERMT3, ROR1, HNRNPA2B1, ZNF487, ADISSP, ERBB3, RUFY4, NLRP5, GLTP, SLC26A8, CHRM3, LMF2, FBXO2, VAPA, MAP3K4, NFASC, MINDY1,
CYP4F2, BDKRB1, C1QTNF9B, DCAF12, SNAPC1, SHH, CORO2A, KLF15, SAE1, ST7L, FAR2, SMPDL3B, IGFBP3, TNMD, GGT6, BCAT1, DISP2, ATAD2, DNAJB2, LINC01555, CSRP3, EFCAB5, ADCY5, MMP2, EXTL2,
WNK2, GRM5, LONRF3, COL18A1, POLR1B, ACAT2, FAM3C, NFKB2, KCNC1, EPHA10, KMT2C, TSPAN32, SERPINA7, TRPC7, CA5B, SPAG8, SOX15, ERCC3, NR2F2, TUBG1, EHBP1L1, TNRC6A, ADAM9, LMO2, PRR22,
HTATIP2, MTF2, CHRAC1, TRO, EMC3, QKI, GPR174, ACYP1, ALMS1, SLC22A24, PTPN20, SELL, ALG1, CELF2, MEGF8, ASPG, KIAA0586, MRFAP1L1, CKMT2, ZNF439, FLRT2, KCTD17, THRB, KREMEN1, DNASE1L3,
LRRN1, TRARG1, QTMAN, CFAP418, TSPAN19, ATP1A3, CACNA1H, NOB1, DOCK10, ZCCHC4, MON1B, TPRXL, FGD4, POFUT1, RGPD4, PSMG2, ZNF329, UBE2V1, RABAC1, CPNE6, PPARA, GATA6, ZNF25, GTF3C4, ZNF581,
LOC100996643, PPIL3, GDF6, GUF1, CCDC90B, FAM86B1, MPV17L, EPHB4, ANAPC2, WNT5A, LOC101059935, DUSP2, GNB2, DIDO1, TMEM179B, ZNF14, ELK1, LRP8, POU2AF2, ZSCAN16, DENND1C, ZNF626, GJB1, KLRB1, MYSM1,
DRC3, PMPCA, HERPUD2, AKAP7, TUSC3, TECR, EVPL, CNNM4, DGUOK, USP9Y, GCC1, FNBP1L, LMNB1, RBMX2, CCL11, NCEH1, FAM20A, UFC1, DNMT3L, ZNF35, SOX11, CAMTA2, MOK, CENPP, MRPL38,
CEP43, RAB11B, MACROD2, TMSB10, MYL12B, VASH2, IPMK, KPNA3, ERICH2, ACADVL, CFAP47, TADA3, CHD2, SERPINE2, SF3A3, ZNF703, WFS1, NDP, MAML2, LMO7, UBE2D3, DNAJC10, NARS2, IL1RAPL2, DENND10,
GCNT1, MXD4, STIL, FOXP2, GATM, TRIM25, C2orf66, FRMPD4, RBM10, H2BC12, PRDX1, GAS6, CFAP96, CFAP43, C2orf68, POU2F3, LINC01558, ERBB4, PTHLH, CHMP1A, TUFT1, SERINC4, ZNF430, FAM13C, COXFA4L3,
CREBBP, PSMA1, ARFRP1, FAM110B, HSD17B7, TCEA2, STAT6, TTC16, BAG3, SVOP, CDS1, RMP64, APOBEC3D, WDR90, BTN2A2, NMUR1, FAM161B, HEXA, STK38L, CCDC40, B3GALT6, INTS12, GDF3, TMPPE, NLN,
PLEKHJ1, PAIP2, SVIP, SHISA4, POLDIP3, TRIM7, ACKR3, PNMA1, SNRPD3, DYNLL1, TXNIP, TUBD1, VPS13A, DSP, H2AZ1, GCNT3, GOLGA8O, TNPO1, STMN1, ELOVL2, ITFG1, PKD2L2, ZNF511, GOLGA6L9, SAMD11,
PTPRN2, FUCA1, RPL24, GPR34, HTR2B, GUK1, GUSB, DUSP7, STAT5A, CCDC68, DKK3, DAND5, C7, KASH5, TPD52, ACER2, MMP24, WDFY4, CNN2, INVS, SFXN2, NTN1, SPSB3, RPSA2, MS4A7,
RBM17, SPRTN, ANGPTL6, POM121L2, ZNF205, SERGEF, LDHAL6B, SGMS1, CCDC77, ZNF644, GPRC5B, FOXE1, SLC68A1, PIK3C2B, LOC728741, SOCS7, RGS18, VTA1, CAMSAP3, STARD3NL, IRS2, GGT5, MEGF6, ZNF441, EXOC1,
ZBTB34, CDC42SE2, TFAP2B, KHDC3L, SRP14, SELENOO, MCL1, IL31, TRAF5, YO026, COXFA4, LIN54, SAMD15, SAMD9, PCLO, CCL3, SMTNL1, ST7, LOC100132247, CD33, SIMC1, KANSL1, DOCK8, DVL1, PIP4K2B,
CHFR, BIRC5, SAA4, SCAF8, IL34, SPIN2B, PON1, PTPRD, ZFHX4, QRICH2, KIAA1191, MAPKAPK3, CSMD2, ATP1B2, AHCTF1, JAKMIP1, CLCN7, MRPS18C, CALN1, PDHB, CHST11, FIMP1, MOB3C, PHACTR2, TTC7A,
KIRREL1, USP46, NIPAL4, TSG101, IKBKB, FSTL3, KRT75, C1GALT1C1, RGS2, GTF2IRD2, CEP112, RASEF, TIAM2, ASF1B, MOGAT3, FAM3A, ZC3H13, EDDM3A, NPFFR2, MAP3K5, ISLR, SFTPA1, MMP19, NAA25, ZNF513,
OLFML1, GGT7, SPX, RINL, AK9, TNFRSF12A, ATP13A5, ZNF274, ARL15, RIF1, YPEL4, OTUD7B, SLC4A1AP, USP5, HAO1, CAPN3, SLC5A7, CHST3, TUSC1, HNRNPCL1, MYLK, TPH1, GDNF, OAF, ECHDC1,
CBLC, UPF2, SYNPO, SERPINB3, ZNF121, PI4KA, VCP, PRAMEF22, CCDC42, NOLC1, STAMBPL1, MTREX, PBLD, APP, RPGRIP1, LRRC71, CYP2R1, DNAJC30, ATP2A1, MARCHF3, LIMK1, GABRQ, ATP2C2, ETV7, EFHC1,
MDM2, IPO8, ZNF844, COLGALT2, FSTL4, KAT2B, MDH1B, NIPSNAP2, HMG20B, PLAC8, IFIT5, KRAS, NSUN3, DAZAP2, ZNF785, TLR1, BFSP1, BCL11B, TEX29, CRLS1, NXF5, BAD, ATIC, KY, RTL6,
TTC12, RNF175, ITGB1, TBL2, ENTPD7, PSCA, CDH23, DDX1, CERS2, H4C5, FSAF1, SKAP2, SRRM3, TSPAN31, CNPY1, OPALIN, BUB1B, TACC3, NSD3, MMP26, WTIP, NTF4, CACNB4, CEACAM18, ELOVL7,
LRRC25, PCDH19, BTN3A1, TMEM42, MEDAG, SUB1, C1orf162, CD276, YPEL5, FEZ1, TCEAL1, MAVS, FHIP1A, HCFC1R1, TFB1M, CDCA7L, NBEA, CACNA2D1, CXCR5, RPL34, APOL6, SRSF9, HOXC4, ZNF155, TIGAR,
GRM4, ARGLU1, NACAD, PUM1, ZMYM2, ARL8B, PRRC2A, TRIM16L, CNTN1, CNMD, CRYM, ACSL1, PPP6R2, KRT3, C3orf52, GOLGA6L2, APOBEC3G, H2BC3, KPRP, RIMKLB, CEACAM4, ANXA1, NRXN3, EXOSC5, LDHA,
MLC1, IFNLR1, ZNF431, TADA2A, DKC1, SOX21, TGOLN2, PGAP1, ABI1, SRGAP1, NIN, ACTR2, SMC1A, UBR2, TMEM64, MIGA2, BTNL9, PLAUR, ERICH5, PPP1R37, SLC9A2, NDUFB8, FBLN1, SLC17A6, MNAT1,
APOA2, CACNA1C, COX5A, RAB32, SLC39A8, CHRNA5, MUL1, CNOT6, NLRP12, WFIKKN1, SLTM, FAM167A, RAB18, FER1L6, OR6K3, ARK2N, DNM1L, GOLGB1, TEFM, SLC49A3, NDUFB10, INPP5D, F7, TMEM141, ZNF766,
VDAC2, EBPL, STRN4, ZNF292, SLC25A31, EMILIN1, EVI5L, RSPH4A, GHDC, DLL4, NINJ1, H2AC16, KLHDC9, GOLM2, ATP6V0A1, CNGA3, GRK7, LRG1, FOXD3, TPRN, RPL30, BBOF1, SAMSN1, PDP2, FTMT,
SLC18A2, ZBTB2, XAGE5, LMBR1L, KIAA0087, MTRF1, CBX7, BAX, SLC20A2, MAGI3, NHP2, SLC29A3, MTF1, DNAJC19, TAPT1, MRPS33, NBPF3, PKP3, ROS1, SEC24D, ADGRF4, TMEM14B, SLAMF8, ZBTB3, NRDC,
SNX15, VCPKMT, TMEM52B, SSX2, DPT, DYNLRB2, MRPS16, UTP25, CSPG4, NEK7, SHLD1, RABIF, COL1A2, ADAMTS13, TRIB2, TMEM161B, NEMP1, BBS9, C16orf46, STUM, CFAP52, STK39, INTS10, CPEB2, BBS12,
POLR1G, STXBP1, C1S, EHD2, AKAP13, KCTD1, NME3, PLEKHF1, GIMAP1, TMCC2, ATG16L1, SNTB1, UBXN2A, Q9P1D0, THOC7, KCTD11, ZNF816, RLF, RFPL4A, MAT2B, GNAI2, EPHA1, C5orf22, SLC25A25, LAMC3,
AADACL4, LANCL1, CTAGE8, ZNF776, SLC4A10, ZMIZ2, MACF1, KRT83, VTI1B, CAPN9, ESYT3, PRKRIP1, MCOLN3, SPRR2A, CHP2, HOXB6, ZNF629, PAX9, ZNF621, MARCHF2, ZSWIM7, CLCN6, MTRF1L, JOSD2, ZNF143,
SNCG, ADAT2, MYO10, THEM6, LRRN3, SDHC, SLC25A1, DRAM1, MB, LSM6, TLCD1, BMP4, FCGRT, PCM1, PTRH1, TCTA, TMEM43, C4A, NFATC2IP, TCEA1, SLC9A5, LPGAT1, CYP4F22, OXR1, CD2,
ATP5ME, SMPD2, PPP1R12B, SUPT5H, ZNF76, TDP2, USP3, KLHDC1, SLC13A3, RPS4Y1, PAPPA, GSTO1, MYH7, OCLN, YPEL2, RPA2, GRAMD4, KATNB1, CCDC32, SSBP4, ATP7A, UBN2, TMEM243, PIP5K1A, AGO1,
ALDH1A3, PSAP, MYOCD, UBE2C, CDC42BPA, TCP11, TANC2, C1orf53, CTHRC1, SUOX, TRIM44, CKAP2L, B9D2, UBQLN1, MYO1C, CYBB, APLP2, ZNF461, H7C2C1, ASB10, PITPNB, GPR157, CD53, XAB2, SLC16A4,
MOGS, HSP90B1, SLAMF7, CCNC, SGO2, TIMM9, FBXO3, BCO1, PUF60, SSX2IP, STEAP1, INHA, ZNF532, GRHL1, CFLAR, CCT7, ZNF34, RAB11FIP4, F13A1, ACD, CSK, PRIMPOL, GRN, NUDT16, OCA2,
NSG1, HK2, DLX5, TRAPPC4, RAPGEFL1, GOLGA8N, LIG1, CHIA, SLC36A1, AMIGO2, TMPRSS3, DNAH10, SIPA1L1, EPB41L3, FAM133B, ARHGAP1, SLC23A2, XPNPEP3, NEIL1, SH3KBP1, TRIM45, ATP6V1C2, CCNB1, TSNARE1, MRTO4,
FRRS1L, RAB6A, POLR3H, WDFY1, RHOV, H2AC6, PIPOX, DUSP16, SLC46A3, COL17A1, KRTDAP, HLA-F, GNG10, CBX5, ACO2, RNASE10, SLC25A5, PLSCR1, NAXD, RBFA, IL27RA, IRX6, TSHZ2, TLL2, TBCK,
USP44, DIABLO, SNX24, RAD51B, UPF3B, AQR, MEA1, FERMT1, ORAI3, KCNG2, DDX25, TMEM117, CACNA2D3, FRMD6, TRIAP1, AP3B1, ENGASE, GTSF1, ZNF33A, COL1A1, EAPP, MPPED2, CUL1, MT-ATP8, FLT1,
TESK1, PTPRM, NUCLEOLIN, ELL3, RCOR3, NHERF1, PET100, DEFB112, CORO1B, COPS6, KBTBD6, FAM110A, HINT3, XRCC6, ATRAID, PGS1, DR1, SGO1, CCDC167, NAT14, NRDE2, PAK1IP1, SORBS1, BDH1, TAFA5,
SLIRP, FBXO44, MT-ND4, TMC1, TGIF2, MYH13, OR2K2, UBXN4, NRSN1, FAM43A, GPD1L, SIGMAR1, MCAM, DSC1, NKAIN4, CSGALNACT2, H1-0, FLT4, GPN3, BRD8, SEPTIN14, SLC2A13, CACUL1, TERF1, IBA57,
STING1, SIX2, RNASE9, ARL2BP, GABRR2, TUSC2, ENKD1, B3GAT2, PPP1R3A, CPPED1, CCDC110, SLC16A14, BIN1, LYPD5, CCDC149, FLNB, ITLN1, DAPL1, PHKA2, SLC39A10, SKA2, SNX29, RPS6KL1, NBAS, NNT,
IFNA14, BRAF, CYS1, SCAF1, PPP6R1, RPL37, ASB7, INPP4A, DRG2, MKI67, OLFML3, LOC101060360, ZNF599, CNPY2, EIF4H, SSB, SPPL2A, SOWAHC, RSU1, TTC9, SNW1, LDLR, TRIM37, SLC10A7, NABP2,
HOXA3, LOC388813, PRSS36, RALBP1, RBL1, METTL2A, ZNF286A, TMED5, CWC27, SKIL, SYNJ2, PPT1, KCTD9, OTOF, ALDH1B1, ARSH, SLC35B2, AIF1L, DMP1, ZC3HC1, DIS3L, NPTX2, LCP1, SNX25, PARM1,
BUD23, WASHC2A, SHCBP1, ZNF544, SCAND3, C9, SUPT7L, HTR1A, ZNF215, ACOT7, RCN1, GPR173, AKTIP, FAM110D, GPR39, FDPS, LINC02898, BICD2, XRN1, SPART, DNAI7, CYP11A1, IFI27, ETV4, COX17,
CCDC82, RIC3, INTS7, ELOC, ZRANB1, FBXW5, ARL13B, PDZK1, PARP1, TPST2, ACTG2, MAPT, SPATS2, MRPS22, GSTM5, ZNF331, TIPE1, PAFAH1B3, SH3PXD2B, FAM216B, ENTPD2, MICU1, ELMO1, SCUBE2, ZNF396,
NELL1, EXOC3, UAP1L1, ZNF814, PCSK7, GTF2H2, POFUT3, NRBP1, MCTS1, REL, GSDMB, PDK4, POLR3G, ZNF32, SH3BP5L, FUT2, SLC7A5, UBE3C, ADARB1, TECPR1, GXYLT1, ALKBH1, ATP2A2, RTL4, IMMP1L,
HMGN1, CDC37L1, CCNK, TMPRSS2, ACSM4, CEP85L, KRT31, UBE2V2, GGPS1, ACTL9, SBNO1, IL1B, OR2T11, ZNF501, RASSF9, BTBD2, EIF4G1, MFSD11, CYP4X1, CKAP4, BSX, TLCD5, C9orf152, USP28, IGFBP4
